Variegate Porphyria
Homo sapiens, Harmonizome dataset DisGeNET Gene-Disease Associations

Link: https://www.disgenet.org/browser/0/1/0/C0162532
Set type: disease
Association: gene-disease associations curated from genetic association studies
Measurement: genetic association by data aggregation from genome-wide association and other genetic association studies

Genes (21):
ABCB1, ALAS1, AQP2, BUB1B, CAT, CCN1, CDC23, CPOX, DLL4, FECH, FOXP3, HFE, HMBS, KCNIP3, MST1, NDC80, OTX2, PPOX, RDH5, SERPINA1, UROD
